Structure: epidermis
Species: Drosophila melanogaster
Database: Alliance of Genome Resources curated wild-type expression
Description: Tissue composed of epithelial cells. It secretes and underlies the cuticle.
Identifier: FBbt:00004993
Parent terms: is a cuboidal/columnar epithelium; part of integumentary system
Child terms with annotated genes: epidermoblast (3); oenocyte (106); embryonic epidermis (1196); embryonic/larval epidermis (98); pupal epidermis (6); adult epidermis (3); embryonic dorsal epidermis (738); dorsal pouch (114); epidermal cell (100); dorsal head epidermis (89); ventral head epidermis (6); lateral head epidermis (13)
Further genes annotated only to more specific terms: 1270

Genes expressed here (146):
- 18w (18 wheeler): (late extended germ band stage, in situ reporter) PMID:28305845; (dorsal closure stage, in situ reporter) PMID:28305845; 8 more
- ab (abrupt): (embryonic stage 15, immunohistochemistry) PMID:7498790; (dorsal closure stage, immunohistochemistry) PMID:7498790; 22 more
- abd-A (abdominal A): (embryonic stage 13, immunohistochemistry) PMID:1979297; (embryonic stage 14, immunohistochemistry) PMID:1979297
- Abd-B (Abdominal B): (extended germ band stage, RNA in situ) PMID:1680045
- aft (adrift): (embryonic stage, immunohistochemistry) PMID:10068643
- alpha-Cat (alpha Catenin): (embryonic stage 16, immunohistochemistry) PMID:8501118
- alphaTub84D (alpha-Tubulin at 84D): (embryonic stage, immunohistochemistry) PMID:1426627
- amd (alpha methyl dopa-resistant): (embryonic stage 15, RNA in situ) PMID:7729591; (embryonic stage 16, RNA in situ) PMID:7729591; 1 more
- Antp (Antennapedia): (embryonic stage 13, immunohistochemistry) PMID:16453732; (embryonic stage 12, immunohistochemistry) PMID:16453732
- aop (anterior open): (embryonic stage 10, immunohistochemistry) PMID:1505027
- aos (argos): (embryonic stage 15, RNA in situ) PMID:1606617; (embryonic stage 15, in situ reporter) PMID:1606617; 18 more
- Apc (APC-like): (embryonic stage 16, RNA in situ) PMID:8990193; (embryonic stage 14, RNA in situ) PMID:8990193; 2 more
- Atf3 (Activating transcription factor 3): (prepupal stage P3, RT-PCR) PMID:20023169
- bab1 (bric a brac 1): (dorsal closure stage, in situ reporter) PMID:2827169; (embryonic stage 14, in situ reporter) PMID:2827169; 8 more
- beta-Spec (beta Spectrin): (embryonic stage 12, immunohistochemistry) PMID:7925008; (embryonic stage 15, immunohistochemistry) PMID:7925008; 6 more
- bib (big brain): (pupal stage P6, immunohistochemistry) PMID:9367444
- bnb (bangles and beads): (embryonic stage, transcript expression) PMID:2693037
- Btk (Bruton tyrosine kinase): (embryonic stage 16, RNA in situ) PMID:2129225; (embryonic stage 17, RNA in situ) PMID:2129225
- btl (breathless): (embryonic stage 11, in situ reporter) PMID:28305845; (late extended germ band stage, in situ reporter) PMID:28305845; 9 more
- cad (caudal): (embryonic stage 13, immunohistochemistry) PMID:2433048
- caps (capricious): (wandering third instar larval stage, in situ reporter)
- CdGAPr (Cd GTPase activating protein-related): (embryonic stage 17, RNA in situ) PMID:10842085
- cno (canoe): (embryonic stage, RNA in situ) PMID:7498738
- comm (commissureless): (embryonic stage 10, immunohistochemistry) PMID:8785048; (embryonic stage 10, RNA in situ) PMID:8785048
- cora (coracle): (embryonic stage 17, immunohistochemistry) PMID:8162854; (embryonic stage 16, immunohistochemistry) PMID:8162854; 5 more
- corto (corto): (wandering third instar larval stage, in situ reporter)
- crb (crumbs): (embryonic stage 11, immunohistochemistry) PMID:21172808; (embryonic stage 10, immunohistochemistry) PMID:21172808
- CycE (Cyclin E): (embryonic stage, RNA in situ) PMID:8156587
- dap (dacapo): (embryonic stage, RNA in situ) PMID:8980230; (embryonic stage, immunohistochemistry) PMID:8980230; 4 more
- Ddc (Dopa decarboxylase): (wandering third instar larval stage, immunohistochemistry) PMID:3297852; (embryonic stage, in situ reporter) PMID:9343437; 2 more
- Dg (Dystroglycan): (embryonic stage 15, RNA in situ) PMID:18820475; (embryonic stage 16, RNA in situ) PMID:18820475; 1 more
- dlg1 (discs large 1): (embryonic stage, immunohistochemistry) PMID:1651169
- Dll (Distal-less): (wandering third instar larval stage, in situ reporter)
- dock (dreadlocks): (embryonic stage, in situ reporter)
- Dok (Downstream of kinase): (embryonic stage 13, immunohistochemistry) PMID:16339186; (embryonic stage 14, RNA in situ) PMID:16339186; 4 more
- dpa (disc proliferation abnormal): (embryonic stage 9, RNA in situ) PMID:7489728; (embryonic stage 6, RNA in situ) PMID:7489728; 19 more
- dpp (decapentaplegic): (embryonic stage 14, in situ reporter) PMID:11509232
- drl (derailed): (embryonic stage 13, immunohistochemistry) PMID:8787750; (embryonic stage 12, immunohistochemistry) PMID:8787750; 3 more
- dyw (daywake): (adult stage, transcript expression) PMID:2517256
- E(spl)m4-BFM (Enhancer of split m4, Bearded family member): (embryonic stage 11, northern) PMID:16453817
- E(spl)m5-HLH (Enhancer of split m5, helix-loop-helix): (embryonic stage 11, northern) PMID:16453817
- E(spl)m7-HLH (Enhancer of split m7, helix-loop-helix): (embryonic stage 11, northern) PMID:16453817
- E(spl)m8-HLH (Enhancer of split m8, helix-loop-helix): (embryonic stage 11, northern) PMID:16453817
- EcR (Ecdysone receptor): (prepupal stage, protein expression) PMID:8324824
- Edg43A (Ecdysone-dependent gene at 43A): (prepupal stage, RNA in situ) PMID:2562660
- Edg64CD (Ecdysone-dependent gene 64CD): (prepupal stage, RNA in situ) PMID:2562660
- Edg78E (Ecdysone-dependent gene 78E): (prepupal stage, RNA in situ) PMID:2562660
- Edg84A (Ecdysone-dependent gene 84A): (prepupal stage, RNA in situ) PMID:2562660
- Eip63F-1 (Ecdysone-induced protein 63F 1): (larval stage, RNA in situ) PMID:7671827
- emc (extra macrochaetae): (embryonic stage 11, northern) PMID:7947322
- emp (epithelial membrane protein): (embryonic stage 14, RNA in situ) PMID:7693949; (dorsal closure stage, RNA in situ) PMID:7693949; 6 more
- en (engrailed): (embryonic stage 12, immunohistochemistry) PMID:9118810; (embryonic stage 13, immunohistochemistry) PMID:9118810; 2 more
- eyg (eyegone): (embryonic stage, transcript expression) PMID:9811867
- Fas1 (Fasciclin 1): (embryonic stage 4, RNA in situ) PMID:1638985; (embryonic stage 7, RNA in situ) PMID:1638985; 50 more
- Fas3 (Fasciclin 3): (embryonic stage 15, immunohistochemistry) PMID:1935688; (embryonic stage 14, immunohistochemistry) PMID:1935688; 2 more
- fra (frazzled): (embryonic stage 15, immunohistochemistry) PMID:8861904
- ftz (fushi tarazu): (embryonic stage 15, in situ reporter) PMID:3935327; (embryonic stage 13, in situ reporter) PMID:3935327; 4 more
- fz (frizzled): (pupal stage, RNA in situ) PMID:7923941
- Gfat1 (Glutamine:fructose-6-phosphate aminotransferase 1): (embryonic stage 17, RNA in situ) PMID:11716769
- Gli (Gliotactin): (embryonic stage 12, RNA in situ) PMID:7539719; (embryonic stage 12, immunohistochemistry) PMID:7539719
- grh (grainy head): (embryonic stage, RNA in situ) PMID:2606344; (embryonic stage 12, immunohistochemistry) PMID:2792757; 10 more
- gsb (gooseberry): (embryonic stage 16, immunohistochemistry) PMID:8096813; (embryonic stage 11, immunohistochemistry) PMID:8096813; 14 more
- gsb-n (gooseberry-neuro): (embryonic stage 13, RNA in situ) PMID:16453795
- H15 (H15): (embryonic stage 12, in situ reporter) PMID:10656766; (embryonic stage 15, in situ reporter) PMID:10656766; 2 more
- hlk (hulk): (wandering third instar larval stage, in situ reporter)
- Hr38 (Hormone receptor-like in 38): (adult stage, in situ reporter) PMID:9649534; (pupal stage, in situ reporter) PMID:9649534; 2 more
- Ilk (Integrin linked kinase): (embryonic stage 13, RNA in situ) PMID:11238456
- InR (Insulin-like receptor): (embryonic stage, immunohistochemistry) PMID:7628438
- Itpr (Inositol 1,4,5,-trisphosphate receptor): (embryonic stage 13, transcript expression) PMID:1338312
- Jra (Jun-related antigen): (embryonic stage 14, immunohistochemistry) PMID:11509232
- kis (kismet): (embryonic stage, in situ reporter)
- klu (klumpfuss): (wandering third instar larval stage, in situ reporter); (embryonic stage, immunohistochemistry) PMID:9192868
- Kr (Kruppel): (embryonic stage 11, RNA in situ) PMID:1905819
- kuz (kuzbanian): (embryonic stage 15, RNA in situ) PMID:8917574
- l(2)00064 (lethal (2) 00064): (embryonic stage, in situ reporter)
- l(2)00297 (lethal (2) 00297): (embryonic stage, in situ reporter)
- l(2)00629: (wandering third instar larval stage, in situ reporter)
- l(2)01482 (lethal (2) 01482): (embryonic stage 9, in situ reporter); (embryonic stage 17, in situ reporter); 12 more
- l(2)03105: (embryonic stage, in situ reporter)
- l(2)A1-2-12 (lethal (2) A1-2-12): (embryonic stage 11, in situ reporter) PMID:28305845; (dorsal closure stage, in situ reporter) PMID:28305845; 7 more
- l(2)gl (lethal (2) giant larvae): (embryonic stage, immunohistochemistry) PMID:12222562
- l(3)B12-3-31 (lethal (3) B12-3-31): (embryonic stage 14, in situ reporter) PMID:28305845; (dorsal closure stage, in situ reporter) PMID:28305845; 6 more
- l(3)E8-3-54 (lethal (3) E8-3-54): (embryonic stage 16, in situ reporter) PMID:28305845; (embryonic stage 15, in situ reporter) PMID:28305845; 1 more
- l(3)j6B4 (lethal (3) j6B4): (wandering third instar larval stage, in situ reporter)
- LamC (Lamin C): (embryonic stage 15, western) PMID:7593280
- LanA (Laminin A): (embryonic stage 13, immunohistochemistry) PMID:2808533; (embryonic stage 15, immunohistochemistry) PMID:2808533; 1 more
- LanB1 (LanB1): (embryonic stage 14, immunohistochemistry) PMID:2808533; (embryonic stage 15, immunohistochemistry) PMID:2808533; 1 more
- LanB2 (Laminin B2): (embryonic stage 13, immunohistochemistry) PMID:2808533; (embryonic stage 15, immunohistochemistry) PMID:2808533; 1 more
- lbe (ladybird early): (embryonic stage 15, immunohistochemistry) PMID:9006070; (embryonic stage 11, RNA in situ) PMID:7909370; 1 more
- lbl (ladybird late): (embryonic stage 15, immunohistochemistry) PMID:9006070; (embryonic stage 13, RNA in situ) PMID:7909370; 1 more
- Mab66B2: (embryonic stage 16, immunohistochemistry) PMID:1431850; (embryonic stage 15, immunohistochemistry) PMID:1431850
- mam (mastermind): (embryonic stage 11, immunohistochemistry) PMID:8725234; (embryonic stage 8, immunohistochemistry) PMID:8725234; 1 more
- mas (masquerade): (embryonic stage 13, northern) PMID:7851790; (embryonic stage 15, RNA in situ) PMID:7851790; 16 more
- mav (maverick): (embryonic stage 12, RNA in situ) PMID:10906462; (embryonic stage 13, RNA in situ) PMID:10906462; 2 more
- mirr (mirror): (embryonic stage 17, in situ reporter) PMID:28305845; (embryonic stage 14, in situ reporter) PMID:28305845; 9 more
- Msr-110 (Msr-110): (embryonic stage 11, RNA in situ) PMID:8562421
- MsrA (Methionine sulfoxide reductase A): (larval stage, RNA in situ) PMID:1295740
- NetA (Netrin-A): (embryonic stage, RNA in situ) PMID:8780645
- Nrx-IV (Neurexin IV): (embryonic stage 13, northern) PMID:8978610; (embryonic stage 12, northern) PMID:8978610; 6 more
- otk (off-track): (embryonic stage 12, immunohistochemistry) PMID:1371458; (embryonic stage 11, immunohistochemistry) PMID:1371458
- Pdi (Protein disulfide isomerase): (embryonic stage 4, in situ reporter) PMID:17327273
- Pka-C1 (Protein kinase, cAMP-dependent, catalytic subunit 1): (wandering third instar larval stage, in situ reporter)
- Pkn (Protein kinase N): (embryonic stage 13, RNA in situ) PMID:10323867
- ple (pale): (third instar larval stage, northern) PMID:7929381; (embryonic stage 17, RNA in situ) PMID:12717737
- pnr (pannier): (embryonic stage 6, RNA in situ) PMID:8807299; (embryonic stage 7, RNA in situ) PMID:8807299; 18 more
- PPP1R15 (Protein phosphatase 1 regulatory subunit 15): (embryonic stage 9, RNA in situ) PMID:23418347
- prd (paired): (embryonic stage, in situ reporter) PMID:21425087; (embryonic stage, in situ reporter) PMID:9738875
- puc (puckered): (embryonic stage 12, RNA in situ) PMID:9472024; (embryonic stage 15, in situ reporter) PMID:8049480; 11 more
- rho (rhomboid): (embryonic stage 12, RNA in situ) PMID:10572045; (embryonic stage 11, in situ reporter) PMID:10572045; 4 more
- RhoGEF2 (Rho guanine nucleotide exchange factor 2): (embryonic stage, in situ reporter)
- Rnp4F (RNA-binding protein 4F): (embryonic stage 15, RNA in situ) PMID:8983176; (embryonic stage 16, RNA in situ) PMID:8983176; 1 more
- robo1 (roundabout 1): (dorsal closure stage, immunohistochemistry) PMID:9458045; (embryonic stage 13, immunohistochemistry) PMID:9458045; 4 more
- robo2 (roundabout 2): (embryonic stage 14, immunohistochemistry) PMID:14651924; (embryonic stage 13, immunohistochemistry) PMID:14651924
- Rop (Ras opposite): (embryonic stage 14, immunohistochemistry) PMID:7917291; (embryonic stage 17, immunohistochemistry) PMID:7917291; 3 more
- Rtnl1 (Reticulon-like1): (embryonic stage 4, in situ reporter) PMID:17327273
- sas (stranded at second): (embryonic stage 16, RNA in situ) PMID:1339334; (embryonic stage 14, RNA in situ) PMID:1339334; 5 more
- sca (scabrous): (embryonic stage, immunohistochemistry) PMID:2125959
- Sce (Sex combs extra): (embryonic stage 14, immunohistochemistry) PMID:15147763
- Sec61alpha (Sec61 alpha subunit): (embryonic stage 4, in situ reporter) PMID:17327273
- Sema2a (Semaphorin 2a): (embryonic stage 10, RNA in situ) PMID:8269517
- Ser (Serrate): (embryonic stage, immunohistochemistry) PMID:1840519; (embryonic stage, transcript expression) PMID:1840519; 1 more
- shg (shotgun): (embryonic stage, immunohistochemistry) PMID:7958432; (embryonic stage, in situ reporter)
- shot (short stop): (embryonic stage 12, RNA in situ) PMID:9832554; (embryonic stage 15, immunohistochemistry) PMID:20332154; 10 more
- slbo (slow border cells): (embryonic stage 15, immunohistochemistry) PMID:1459454
- sli (slit): (embryonic stage 13, immunohistochemistry) PMID:14651924; (embryonic stage 14, immunohistochemistry) PMID:14651924; 1 more
- sno (strawberry notch): (embryonic stage, immunohistochemistry) PMID:9171377
- so (sine oculis): (embryonic stage 12, immunohistochemistry) PMID:7896096; (embryonic stage 12, RNA in situ) PMID:7896096
- Sox14 (Sox box protein 14): (prepupal stage P1, immunohistochemistry) PMID:20803583
- SoxN (SoxNeuro): (embryonic stage 17, RNA in situ) PMID:10781960; (embryonic stage 17, immunohistochemistry) PMID:10781960
- sqz (squeeze): (wandering third instar larval stage, in situ reporter)
- sr (stripe): (embryonic stage, immunohistochemistry) PMID:8612588; (embryonic stage, RNA in situ) PMID:8612588
- Su(H) (Suppressor of Hairless): (pupal stage P6, RNA in situ) PMID:1617730; (pupal stage P5(ii), RNA in situ) PMID:1617730
- Ten-m (Tenascin major): (embryonic stage 13, immunohistochemistry) PMID:21857973; (embryonic stage 14, immunohistochemistry) PMID:21857973; 3 more
- tkv (thickveins): (embryonic stage 5, RNA in situ) PMID:7720555
- trio (trio): (embryonic stage, immunohistochemistry) PMID:10798397
- tsh (teashirt): (embryonic stage, in situ reporter)
- Ttd14 (TRPL translocation defect 14): (wandering third instar larval stage, in situ reporter)
- vn (vein): (embryonic stage, RNA in situ) PMID:8824589
- vri (vrille): (embryonic stage 14, RNA in situ) PMID:9258679
- vvl (ventral veins lacking): (embryonic stage 16, immunohistochemistry) PMID:7828848; (embryonic stage 15, immunohistochemistry) PMID:7828848; 3 more
- wg (wingless): (embryonic stage, immunohistochemistry); (late extended germ band stage, in situ reporter); 9 more
- Wnt4 (Wnt oncogene analog 4): (embryonic stage 11, RNA in situ) PMID:11180811
- Wnt5 (Wnt oncogene analog 5): (embryonic stage 12, RNA in situ) PMID:22403643; (embryonic stage 12, immunohistochemistry) PMID:22403643
- wun (wunen): (embryonic stage 11, RNA in situ) PMID:11222152; (embryonic stage 13, RNA in situ) PMID:11222152; 3 more
- wun2 (wunen-2): (late extended germ band stage, RNA in situ) PMID:11222152; (embryonic stage 11, RNA in situ) PMID:11222152; 3 more
- y (yellow): (embryonic stage, immunohistochemistry) PMID:1879614; (pupal stage, protein expression) PMID:1879614; 1 more
